Meckel syndrome type 1
Homo sapiens, DisGeNET, all sources

UMLS: C3714506
Class: Disease or Syndrome

Score 0.3 or more (18):
MKS1 CEP290 TMEM67 RPGRIP1L CC2D2A B9D1 TMEM231 TXNDC15 TCTN2 B9D2 TMEM216 RPGRIP1 TMEM107 KIF14 NPHP3 WDPCP CSPP1 HYLS1

Score 0.1 to 0.3 (1):
- LPO (lactoperoxidase)

Score below 0.1, mostly text-mined (34):
- MKKS (MKKS centrosomal shuttling protein)
- NPHP1 (nephrocystin 1)
- VEGFA (vascular endothelial growth factor A)
- AFP (alpha fetoprotein)
- ALDH1A3 (aldehyde dehydrogenase 1 family member A3)
- BBS4 (Bardet-Biedl syndrome 4)
- DVL1 (dishevelled segment polarity protein 1)
- FLNA (filamin A)
- MTOR (mechanistic target of rapamycin kinase)
- HDAC1 (histone deacetylase 1)
- IGF1 (insulin like growth factor 1)
- IL1RN (interleukin 1 receptor antagonist)
- IL6 (interleukin 6)
- JBS (Jacobsen syndrome)
- TRIM37 (tripartite motif containing 37)
- NFATC1 (nuclear factor of activated T cells 1)
- SEPTIN4 (septin 4)
- PTGDS (prostaglandin D2 synthase)
- CCL2 (C-C motif chemokine ligand 2)
- CCL4 (C-C motif chemokine ligand 4)
- CCL5 (C-C motif chemokine ligand 5)
- TBX1 (T-box transcription factor 1)
- TGM2 (transglutaminase 2)
- CCL4L2 (C-C motif chemokine ligand 4 like 2)
- IFT140 (intraflagellar transport 140)
- INVS (inversin)
- INPP5E (inositol polyphosphate-5-phosphatase E)
- TCTN1 (tectonic family member 1)
- CEP120 (centrosomal protein 120)
- CCL4L1 (C-C motif chemokine ligand 4 like 1)
- ARL13A (ARF like GTPase 13A)
- MIR181D (microRNA 181d)
- LOXL1-AS1 (LOXL1 antisense RNA 1)
- LCA10
